Drug targets in DrugBank (Homo sapiens), target genes, then the drug

SLC6A4: Chlorphentermine
SLC6A4, HRH1: Citalopram
SLC6A4, SIGMAR1: Deudextromethorphan
SLC6A4: Litoxetine
SLC6A9: Iclepertin
SLC6A9: ORG-25935
SLC6A9: PF-03463275
SLC7A1, SLC7A2, KARS1, SLC7A4, SLC7A3: Lysine
SLC7A11, CTNS: Cystine
SLC7A11, SCN5A, SCN11A: Riluzole
SLC8A1: Caldaret
SLC9A1: Homoserine Lactone
SLC9A3, SLC9A1: Cariporide
SLC9A3: Tenapanor
SLCO1B1, KCNH2, SLCO1B3: Clarithromycin
SLCO1B1, SLCO2B1, PPARA, LPL, SLC22A8, SLCO1B3: Gemfibrozil
SLCO1B1, SLCO2B1: Telaprevir
SLCO1B3: Ginsenoside Rb1
SLCO1B3: Ginsenoside Rg1
SLK, STK26, CAMK2D: 2-[4-[4-[(5-cyclopropyl-1H-pyrazol-3-yl)amino]quinazolin-2-yl]iminocyclohexa-2,5-dien-1-yl]acetonitrile
SLK, CSNK1G3, CAMK4, FLT1, CLK3, CDK1, ABL2, CDK2: K-00546
SMARCA5: 4-Deoxy-Alpha-D-Glucose
SMN1: Nusinersen
SMN2: Branaplam
SMO: BMS-833923
SMO, MTOR: Glasdegib
SMO: NVP-LEQ-506
SMO: Sonidegib
SMO: Taladegib
SMO: Vismodegib
SMOX: MDL72527
SMOX, GRIN1, CA4, SMS, CA6, ODC1, CA9, CA14, GRIN2A, CASR, ADRB1, ADRB2: Spermine
SNAP25, RHOB: Botulinum toxin type A
SNAP25: DaxibotulinumtoxinA
SNAP25: LetibotulinumtoxinA
SOAT1, NPC1L1, ANPEP: Ezetimibe
SOAT1, SOAT2: Nevanimibe
SOD1: 5-fluorouridine
SOD1: AEOL-10150
SOD1, CALM1, MMP12, PTPN1, ABAT, CALM3, ACE, CALM2, NOS3, HPD, AKR1C3, CELA1, TXN, CA2, PLA2G1B, ESR2, NOS1, LTA4H: Acetate
